Organism: Homo sapiens
Source: TransmiR v3, ChIP-seq

Level 1: binding at a predicted promoter (223):
hsa-mir-1302-2, hsa-mir-9899, hsa-mir-10401, hsa-mir-615, hsa-mir-3185, hsa-mir-26b, hsa-mir-8066, hsa-mir-5093, hsa-mir-3921, hsa-mir-4442, hsa-mir-1302-3, hsa-mir-3184, hsa-mir-3688-2, hsa-mir-6511a-2, hsa-mir-3159, hsa-mir-3180-5, hsa-mir-3195, hsa-mir-3143, hsa-mir-1271, hsa-mir-12132, hsa-mir-6529, hsa-mir-12114, hsa-mir-1184-1, hsa-mir-6782, hsa-mir-6083,
hsa-mir-4251, hsa-mir-10526, hsa-mir-5692c-2, hsa-mir-4726, hsa-mir-100, hsa-mir-4522, hsa-mir-604, hsa-mir-3928, hsa-mir-4486, hsa-mir-1301, hsa-mir-4427, hsa-mir-9903, hsa-mir-4674, hsa-mir-548ak, hsa-mir-3913-1, hsa-mir-12119, hsa-mir-5693, hsa-mir-661, hsa-mir-421, hsa-mir-1234, hsa-mir-4304, hsa-mir-374a, hsa-mir-4638, hsa-mir-6131, hsa-mir-563,
hsa-mir-548f-3, hsa-mir-12122, hsa-mir-4767, hsa-mir-3960, hsa-mir-129-2, hsa-mir-4496, hsa-mir-4746, hsa-mir-4712, hsa-mir-6859-2, hsa-mir-4713, hsa-mir-4505, hsa-mir-1205, hsa-mir-3927, hsa-mir-10400, hsa-mir-3180-3, hsa-mir-6720, hsa-mir-12136, hsa-mir-7-2, hsa-mir-374b, hsa-mir-8063, hsa-mir-4734, hsa-mir-4464, hsa-mir-3197, hsa-mir-9718, hsa-mir-4645,
hsa-mir-4737, hsa-mir-4536-1, hsa-mir-4508, hsa-mir-125b-2, hsa-mir-6724-1, hsa-mir-545, hsa-mir-4794, hsa-mir-4785, hsa-mir-5087, hsa-mir-10523, hsa-mir-4660, hsa-mir-1206, hsa-mir-3678, hsa-mir-670, hsa-mir-4667, hsa-mir-5787, hsa-mir-190a, hsa-mir-10399, hsa-mir-3124, hsa-mir-320b-1, hsa-mir-4520-2, hsa-mir-2115, hsa-mir-1843, hsa-mir-5684, hsa-mir-7845,
hsa-mir-6077, hsa-mir-4487, hsa-mir-3178, hsa-let-7a-2, hsa-mir-8076, hsa-mir-3180-2, hsa-mir-4716, hsa-mir-6760, hsa-mir-12121, hsa-mir-2861, hsa-mir-3085, hsa-mir-212, hsa-mir-3188, hsa-mir-5002, hsa-mir-4736, hsa-mir-551a, hsa-mir-8089, hsa-mir-10398, hsa-mir-196b, hsa-mir-4796, hsa-mir-10395, hsa-mir-3199-1, hsa-mir-10396a, hsa-mir-1199, hsa-mir-9-1,
hsa-mir-6842, hsa-mir-1184-2, hsa-mir-7846, hsa-mir-564, hsa-mir-12120, hsa-mir-3649, hsa-mir-125b-1, hsa-mir-12128, hsa-mir-9851, hsa-mir-4697, hsa-mir-1247, hsa-mir-10394, hsa-mir-10392, hsa-mir-6730, hsa-mir-6880, hsa-mir-3919, hsa-mir-4516, hsa-mir-1302-9, hsa-mir-4768, hsa-mir-3196, hsa-mir-548z, hsa-mir-4683, hsa-mir-99a, hsa-mir-938, hsa-mir-197,
hsa-mir-1255a, hsa-mir-3661, hsa-mir-1225, hsa-mir-1302-10, hsa-mir-342, hsa-mir-1976, hsa-mir-12129, hsa-mir-4514, hsa-mir-3139, hsa-mir-5004, hsa-mir-1179, hsa-mir-12133, hsa-mir-4754, hsa-mir-1184-3, hsa-mir-3190, hsa-mir-4757, hsa-mir-10525, hsa-mir-3975, hsa-mir-582, hsa-mir-1538, hsa-mir-4678, hsa-mir-12124, hsa-mir-9898, hsa-mir-3180-1, hsa-mir-5703,
hsa-mir-639, hsa-mir-4530, hsa-mir-5188, hsa-mir-10397, hsa-mir-4322, hsa-mir-4793, hsa-mir-219a-1, hsa-mir-3913-2, hsa-mir-5696, hsa-mir-451b, hsa-mir-3648-2, hsa-mir-6089-1, hsa-mir-6724-3, hsa-mir-7112, hsa-mir-4492, hsa-mir-4710, hsa-mir-6073, hsa-mir-3180-4, hsa-mir-3714, hsa-mir-1252, hsa-mir-1285-2, hsa-mir-606, hsa-mir-6770-2, hsa-mir-4497, hsa-mir-12115,
hsa-mir-651, hsa-mir-3666, hsa-mir-6833, hsa-mir-1207, hsa-mir-3908, hsa-mir-6090, hsa-mir-6129, hsa-mir-6757, hsa-mir-195, hsa-mir-497, hsa-mir-3648-1, hsa-mir-568, hsa-mir-6823, hsa-mir-10393, hsa-mir-12127, hsa-mir-10522, hsa-mir-3622a, hsa-mir-5688, hsa-mir-4466, hsa-mir-4536-2, hsa-mir-12130, hsa-let-7c, hsa-mir-718

Level 2: binding at a promoter supported by high-throughput data (887):
hsa-mir-29c, hsa-mir-4469, hsa-mir-218-1, hsa-mir-191, hsa-mir-5096, hsa-mir-6786, hsa-mir-4646, hsa-mir-19b-1, hsa-mir-103a-2, hsa-mir-4459, hsa-mir-6803, hsa-mir-3653, hsa-mir-3650, hsa-mir-4803, hsa-mir-7-1, hsa-mir-553, hsa-mir-550a-1, hsa-mir-6770-1, hsa-mir-4663, hsa-mir-4741, hsa-mir-28, hsa-mir-450a-1, hsa-mir-140, hsa-mir-6721, hsa-mir-614,
hsa-mir-5690, hsa-mir-376a-2, hsa-mir-6820, hsa-mir-6879, hsa-mir-378d-2, hsa-mir-1254-1, hsa-mir-1539, hsa-mir-501, hsa-let-7e, hsa-mir-1268b, hsa-mir-3181, hsa-mir-7974, hsa-mir-1267, hsa-mir-6855, hsa-mir-4733, hsa-mir-4296, hsa-mir-6838, hsa-mir-7706, hsa-mir-6766, hsa-mir-6770-3, hsa-mir-655, hsa-mir-6845, hsa-mir-640, hsa-mir-484, hsa-mir-607,
hsa-mir-4482, hsa-mir-4795, hsa-mir-601, hsa-mir-4637, hsa-mir-769, hsa-mir-92b, hsa-mir-221, hsa-let-7b, hsa-mir-659, hsa-mir-7851, hsa-mir-6767, hsa-mir-5585, hsa-mir-6795, hsa-mir-433, hsa-mir-933, hsa-mir-941-3, hsa-mir-626, hsa-mir-182, hsa-mir-1178, hsa-mir-4695, hsa-mir-937, hsa-mir-1183, hsa-mir-637, hsa-mir-581, hsa-mir-2467,
hsa-mir-3199-2, hsa-mir-3164, hsa-mir-3193, hsa-mir-6835, hsa-mir-6832, hsa-mir-218-2, hsa-mir-6740, hsa-mir-6734, hsa-mir-4775, hsa-mir-548aq, hsa-mir-4274, hsa-mir-7150, hsa-mir-6837, hsa-mir-4723, hsa-mir-4758, hsa-mir-1291, hsa-mir-200b, hsa-mir-1238, hsa-mir-7848, hsa-mir-3194, hsa-mir-5583-2, hsa-mir-4724, hsa-mir-1914, hsa-mir-548an, hsa-mir-1289-1,
hsa-mir-6780a, hsa-mir-574, hsa-mir-6876, hsa-mir-6800, hsa-mir-24-2, hsa-mir-3158-1, hsa-mir-1302-5, hsa-mir-4292, hsa-mir-4676, hsa-mir-6849, hsa-mir-940, hsa-mir-5587, hsa-mir-6825, hsa-mir-7108, hsa-mir-4666a, hsa-mir-4714, hsa-mir-3917, hsa-mir-4657, hsa-mir-6895, hsa-mir-1266, hsa-mir-6798, hsa-mir-148a, hsa-mir-6844, hsa-mir-589, hsa-mir-544a,
hsa-mir-941-4, hsa-mir-1343, hsa-mir-337, hsa-mir-6856, hsa-mir-1913, hsa-mir-2355, hsa-mir-362, hsa-mir-6515, hsa-mir-4749, hsa-mir-3155a, hsa-mir-4470, hsa-mir-4782, hsa-mir-4700, hsa-mir-7703, hsa-mir-578, hsa-mir-6893, hsa-mir-1469, hsa-mir-6861, hsa-mir-2110, hsa-mir-1908, hsa-mir-3134, hsa-mir-3620, hsa-mir-4742, hsa-mir-6862-1, hsa-mir-3120,
hsa-mir-3198-1, hsa-mir-425, hsa-mir-4781, hsa-mir-3173, hsa-mir-500b, hsa-mir-8086, hsa-mir-3127, hsa-mir-1288, hsa-mir-644a, hsa-mir-500a, hsa-mir-345, hsa-mir-487b, hsa-mir-1193, hsa-mir-580, hsa-mir-3175, hsa-mir-6511a-1, hsa-mir-654, hsa-mir-6851, hsa-mir-4730, hsa-mir-6511b-2, hsa-mir-6779, hsa-mir-214, hsa-mir-4534, hsa-let-7f-2, hsa-mir-4632,
hsa-mir-6843, hsa-mir-20a, hsa-mir-4297, hsa-mir-6857, hsa-mir-765, hsa-mir-6784, hsa-mir-656, hsa-mir-130a, hsa-mir-3116-1, hsa-mir-6836, hsa-mir-1256, hsa-mir-299, hsa-mir-877, hsa-mir-25, hsa-mir-1236, hsa-mir-4691, hsa-mir-128-1, hsa-mir-1228, hsa-mir-380, hsa-mir-365b, hsa-mir-6742, hsa-mir-198, hsa-mir-4766, hsa-mir-92a-1, hsa-mir-6882,
hsa-mir-548b, hsa-mir-329-1, hsa-mir-668, hsa-mir-15b, hsa-mir-7705, hsa-mir-7109, hsa-mir-2909, hsa-mir-4535, hsa-mir-6133, hsa-mir-4748, hsa-mir-6717, hsa-mir-1293, hsa-mir-7152, hsa-mir-323a, hsa-mir-555, hsa-mir-922, hsa-mir-31, hsa-mir-16-2, hsa-mir-4732, hsa-mir-1305, hsa-mir-6827, hsa-let-7g, hsa-mir-432, hsa-mir-648, hsa-mir-6813,
hsa-mir-4457, hsa-mir-4479, hsa-mir-6848, hsa-mir-6771, hsa-mir-6805, hsa-let-7a-3, hsa-mir-6806, hsa-mir-4519, hsa-mir-4499, hsa-mir-1284, hsa-mir-3646, hsa-mir-600, hsa-mir-3613, hsa-mir-3614, hsa-mir-6737, hsa-mir-6728, hsa-mir-609, hsa-mir-4633, hsa-mir-3132, hsa-mir-548s, hsa-mir-562, hsa-mir-6778, hsa-mir-616, hsa-mir-3926-1, hsa-mir-6817,
hsa-mir-499a, hsa-mir-3939, hsa-mir-134, hsa-mir-8055, hsa-mir-6787, hsa-mir-5687, hsa-mir-642a, hsa-mir-412, hsa-mir-6774, hsa-mir-6852, hsa-mir-4677, hsa-mir-3942, hsa-mir-1909, hsa-mir-6859-3, hsa-mir-583, hsa-mir-6886, hsa-mir-6862-2, hsa-mir-3659, hsa-mir-3138, hsa-mir-3655, hsa-mir-1244-1, hsa-mir-5094, hsa-mir-1233-1, hsa-mir-5091, hsa-mir-6743,
hsa-mir-18a, hsa-mir-4681, hsa-mir-6504, hsa-mir-10b, hsa-mir-21, hsa-mir-4800, hsa-mir-6824, hsa-mir-548u, hsa-mir-3662, hsa-mir-3165, hsa-mir-4751, hsa-mir-643, hsa-mir-1272, hsa-mir-611, hsa-mir-548al, hsa-mir-27a, hsa-mir-324, hsa-mir-6513, hsa-mir-361, hsa-mir-6741, hsa-mir-6840, hsa-mir-6081, hsa-mir-30c-1, hsa-mir-1185-2, hsa-mir-17,
hsa-mir-339, hsa-mir-585, hsa-mir-183, hsa-mir-4441, hsa-mir-15a, hsa-mir-3179-1, hsa-mir-3202-1, hsa-mir-4669, hsa-let-7a-1, hsa-mir-941-5, hsa-mir-26a-1, hsa-mir-493, hsa-mir-634, hsa-mir-6745, hsa-mir-4258, hsa-mir-544b, hsa-mir-4504, hsa-mir-4474, hsa-mir-4774, hsa-mir-193a, hsa-mir-548a-3, hsa-mir-6729, hsa-mir-3671, hsa-mir-193b, hsa-mir-588,
hsa-mir-671, hsa-mir-6748, hsa-mir-6873, hsa-mir-376b, hsa-mir-6891, hsa-mir-5584, hsa-mir-613, hsa-mir-455, hsa-mir-6752, hsa-mir-6804, hsa-mir-1200, hsa-mir-612, hsa-mir-6512, hsa-mir-423, hsa-mir-3198-2, hsa-mir-5008, hsa-mir-6790, hsa-mir-4745, hsa-mir-6777, hsa-mir-7106, hsa-mir-1226, hsa-mir-548n, hsa-mir-6877, hsa-mir-6165, hsa-mir-98,
hsa-mir-95, hsa-mir-7854, hsa-mir-591, hsa-mir-6785, hsa-mir-3912, hsa-mir-548c, hsa-mir-708, hsa-mir-1182, hsa-mir-1302-11, hsa-mir-6850, hsa-mir-664b, hsa-mir-6733, hsa-let-7f-1, hsa-mir-491, hsa-mir-548d-1, hsa-mir-627, hsa-mir-4312, hsa-mir-181a-1, hsa-mir-7110, hsa-mir-6768, hsa-mir-1243, hsa-mir-762, hsa-mir-6761, hsa-mir-6814, hsa-mir-7113,
hsa-mir-503, hsa-mir-4453, hsa-mir-7161, hsa-mir-3192, hsa-mir-548e, hsa-mir-323b, hsa-mir-647, hsa-mir-4722, hsa-mir-6738, hsa-mir-4648, hsa-mir-3611, hsa-mir-6749, hsa-mir-130b, hsa-mir-4458, hsa-mir-4709, hsa-mir-188, hsa-mir-6501, hsa-mir-5003, hsa-mir-4999, hsa-mir-3691, hsa-mir-181a-2, hsa-mir-3612, hsa-mir-452, hsa-mir-758, hsa-mir-300,
hsa-mir-3146, hsa-mir-4765, hsa-mir-3619, hsa-mir-548au, hsa-mir-6739, hsa-mir-6819, hsa-mir-1180, hsa-mir-6894, hsa-mir-4755, hsa-mir-2278, hsa-mir-378a, hsa-mir-6853, hsa-mir-7111, hsa-mir-1273c, hsa-mir-6871, hsa-mir-154, hsa-mir-590, hsa-mir-10a, hsa-mir-4257, hsa-mir-548aa-2, hsa-mir-4777, hsa-mir-5090, hsa-mir-1287, hsa-mir-106b, hsa-mir-6132,
hsa-mir-4804, hsa-mir-4285, hsa-mir-4308, hsa-mir-7856, hsa-mir-1204, hsa-mir-4635, hsa-mir-375, hsa-mir-496, hsa-mir-550a-3, hsa-mir-3128, hsa-mir-635, hsa-mir-340, hsa-mir-4644, hsa-mir-6810, hsa-mir-630, hsa-mir-32, hsa-mir-4489, hsa-mir-3680-2, hsa-mir-451a, hsa-mir-4769, hsa-mir-4779, hsa-mir-224, hsa-mir-4306, hsa-mir-3667, hsa-mir-6755,
hsa-mir-6791, hsa-mir-660, hsa-mir-548o-2, hsa-mir-6758, hsa-mir-3679, hsa-mir-4690, hsa-mir-19a, hsa-mir-3690-1, hsa-mir-548l, hsa-mir-8075, hsa-mir-4435-2, hsa-mir-4526, hsa-mir-382, hsa-mir-6754, hsa-mir-6509, hsa-mir-5582, hsa-mir-3191, hsa-mir-7641-2, hsa-mir-4434, hsa-mir-942, hsa-mir-6719, hsa-mir-6892, hsa-mir-6866, hsa-mir-326, hsa-mir-4653,
hsa-let-7d, hsa-mir-320a, hsa-mir-761, hsa-mir-619, hsa-mir-4503, hsa-mir-125a, hsa-mir-6079, hsa-mir-548t, hsa-mir-541, hsa-mir-6502, hsa-mir-3189, hsa-mir-6888, hsa-mir-4480, hsa-mir-181b-2, hsa-mir-504, hsa-mir-6807, hsa-mir-4435-1, hsa-mir-1229, hsa-mir-6792, hsa-mir-4664, hsa-mir-1304, hsa-mir-6505, hsa-mir-559, hsa-mir-379, hsa-mir-186,
hsa-mir-652, hsa-mir-5579, hsa-mir-711, hsa-mir-376c, hsa-mir-636, hsa-mir-6878, hsa-mir-6884, hsa-mir-181b-1, hsa-mir-3657, hsa-mir-4467, hsa-mir-376a-1, hsa-mir-6854, hsa-mir-409, hsa-mir-199b, hsa-mir-6500, hsa-mir-1296, hsa-mir-548at, hsa-mir-4326, hsa-mir-6796, hsa-mir-3170, hsa-mir-431, hsa-mir-770, hsa-mir-3177, hsa-mir-1276, hsa-mir-4680,
hsa-mir-586, hsa-mir-4263, hsa-mir-760, hsa-mir-6735, hsa-mir-410, hsa-mir-6753, hsa-mir-4647, hsa-mir-4721, hsa-mir-5009, hsa-mir-3135a, hsa-mir-9-3, hsa-mir-6763, hsa-mir-4707, hsa-mir-1197, hsa-mir-3161, hsa-mir-1181, hsa-mir-1273f, hsa-mir-3154, hsa-mir-6070, hsa-mir-1248, hsa-mir-3922, hsa-mir-554, hsa-mir-4685, hsa-mir-3609, hsa-mir-4444-1,
hsa-mir-664a, hsa-mir-4639, hsa-mir-329-2, hsa-mir-6869, hsa-mir-542, hsa-mir-7107, hsa-mir-3133, hsa-mir-6789, hsa-mir-6762, hsa-mir-4771-2, hsa-mir-4315-2, hsa-mir-532, hsa-mir-4651, hsa-mir-199a-2, hsa-mir-210, hsa-mir-566, hsa-mir-141, hsa-mir-3163, hsa-mir-1537, hsa-mir-6769b, hsa-mir-4763, hsa-mir-6780b, hsa-mir-486-1, hsa-mir-6750, hsa-mir-1292,
hsa-mir-4422, hsa-mir-5187, hsa-mir-4512, hsa-mir-6816, hsa-mir-4799, hsa-mir-200c, hsa-mir-1290, hsa-mir-6781, hsa-mir-628, hsa-mir-142, hsa-mir-424, hsa-mir-3115, hsa-mir-136, hsa-mir-3605, hsa-mir-23b, hsa-mir-1322, hsa-mir-429, hsa-mir-93, hsa-mir-4673, hsa-mir-550a-2, hsa-mir-6732, hsa-mir-548ar, hsa-mir-126, hsa-mir-2116, hsa-mir-8082,
hsa-mir-3125, hsa-mir-3130-2, hsa-mir-495, hsa-mir-4738, hsa-mir-6818, hsa-mir-378e, hsa-mir-30b, hsa-mir-3157, hsa-mir-3153, hsa-mir-5000, hsa-mir-6811, hsa-mir-6772, hsa-mir-6731, hsa-mir-6821, hsa-mir-3121, hsa-mir-548k, hsa-mir-3651, hsa-mir-151a, hsa-mir-369, hsa-mir-4525, hsa-mir-3654, hsa-mir-3944, hsa-mir-6736, hsa-mir-943, hsa-mir-5047,
hsa-mir-30c-2, hsa-mir-6831, hsa-mir-624, hsa-mir-558, hsa-mir-4473, hsa-mir-2276, hsa-mir-505, hsa-mir-6769a, hsa-mir-107, hsa-mir-320b-2, hsa-mir-296, hsa-mir-625, hsa-mir-3162, hsa-mir-1306, hsa-mir-4448, hsa-mir-96, hsa-mir-4523, hsa-mir-6511b-1, hsa-mir-6759, hsa-mir-4753, hsa-mir-1262, hsa-mir-6858, hsa-mir-3916, hsa-mir-30a, hsa-mir-5192,
hsa-mir-766, hsa-mir-4687, hsa-mir-4295, hsa-mir-6864, hsa-mir-101-2, hsa-mir-148b, hsa-mir-623, hsa-mir-4500, hsa-mir-632, hsa-mir-941-2, hsa-mir-4485, hsa-mir-4640, hsa-mir-4706, hsa-mir-4784, hsa-mir-411, hsa-mir-6746, hsa-mir-6756, hsa-mir-3122, hsa-mir-4761, hsa-mir-4672, hsa-mir-4641, hsa-mir-4744, hsa-mir-561, hsa-mir-144, hsa-mir-4720,
hsa-mir-5088, hsa-mir-3607, hsa-mir-4515, hsa-mir-4658, hsa-mir-24-1, hsa-mir-301b, hsa-mir-3684, hsa-mir-3656, hsa-mir-4684, hsa-mir-924, hsa-mir-1273h, hsa-mir-27b, hsa-mir-6889, hsa-mir-6764, hsa-mir-6775, hsa-mir-6830, hsa-mir-5697, hsa-mir-2277, hsa-mir-4655, hsa-mir-4636, hsa-mir-3174, hsa-mir-30e, hsa-mir-4731, hsa-mir-3973, hsa-mir-6890,
hsa-mir-3618, hsa-mir-5695, hsa-mir-1273g, hsa-mir-1302-4, hsa-mir-5190, hsa-mir-155, hsa-mir-4421, hsa-mir-3150a, hsa-mir-548aw, hsa-mir-4439, hsa-mir-1915, hsa-mir-3978, hsa-mir-5095, hsa-mir-222, hsa-mir-6846, hsa-mir-539, hsa-mir-6799, hsa-mir-487a, hsa-mir-4315-1, hsa-mir-3176, hsa-mir-450a-2, hsa-mir-4786, hsa-mir-5194, hsa-mir-6829, hsa-mir-3936,
hsa-mir-3692, hsa-mir-5581, hsa-mir-7976, hsa-mir-5588, hsa-mir-3680-1, hsa-mir-6751, hsa-mir-1255b-2, hsa-mir-494, hsa-mir-5699, hsa-mir-6084, hsa-mir-4517, hsa-mir-6822, hsa-mir-3136, hsa-mir-1278, hsa-mir-575, hsa-mir-548am, hsa-mir-567, hsa-let-7i, hsa-mir-5001, hsa-mir-381, hsa-mir-378j, hsa-mir-6797, hsa-mir-6726, hsa-mir-454, hsa-mir-4798,
hsa-mir-6125, hsa-mir-638, hsa-mir-6783, hsa-mir-579, hsa-mir-1227, hsa-mir-6747, hsa-mir-6793, hsa-mir-3909, hsa-mir-4452, hsa-mir-1281, hsa-mir-6874, hsa-mir-320e, hsa-mir-548j, hsa-mir-3658, hsa-mir-33b, hsa-mir-22, hsa-mir-127, hsa-mir-6808, hsa-mir-543, hsa-mir-5006, hsa-mir-3610, hsa-mir-99b, hsa-mir-8077, hsa-mir-6802, hsa-mir-4762,
hsa-mir-4668, hsa-mir-6834, hsa-mir-1237, hsa-mir-196a-1, hsa-mir-4727, hsa-mir-16-1, hsa-mir-6875, hsa-mir-641, hsa-mir-5089, hsa-mir-6859-1, hsa-mir-1285-1, hsa-mir-146b, hsa-mir-4424, hsa-mir-1307, hsa-mir-1277, hsa-mir-3160-1, hsa-mir-6881, hsa-mir-3183, hsa-mir-569, hsa-mir-6506, hsa-mir-4729, hsa-mir-3179-4, hsa-mir-4743, hsa-mir-6868, hsa-mir-4750,
hsa-mir-4728, hsa-mir-629, hsa-mir-4642, hsa-mir-298, hsa-mir-621, hsa-mir-6847, hsa-mir-744, hsa-mir-103a-1, hsa-mir-450b, hsa-mir-6773, hsa-mir-3652, hsa-mir-6865, hsa-mir-6124, hsa-mir-941-1, hsa-mir-4797, hsa-mir-6885, hsa-mir-6508, hsa-mir-1233-2, hsa-mir-4747, hsa-mir-200a, hsa-mir-365a, hsa-mir-6516, hsa-mir-485, hsa-mir-6883, hsa-mir-4511,
hsa-mir-665, hsa-mir-502, hsa-mir-101-1, hsa-mir-3140, hsa-mir-223, hsa-mir-1825, hsa-mir-6514, hsa-mir-4725, hsa-mir-620, hsa-mir-26a-2, hsa-mir-6776, hsa-mir-597, hsa-mir-8072, hsa-mir-6801, hsa-mir-4498, hsa-mir-23a, hsa-mir-548p, hsa-mir-4440, hsa-mir-185, hsa-mir-3940, hsa-mir-4659a, hsa-mir-593, hsa-mir-5189, hsa-mir-571, hsa-mir-3064,
hsa-mir-3941, hsa-mir-6870, hsa-mir-1185-1, hsa-mir-33a, hsa-mir-4764, hsa-mir-1294, hsa-mir-658, hsa-mir-149, hsa-mir-370, hsa-mir-548ac, hsa-mir-301a, hsa-mir-1273d, hsa-mir-4449, hsa-mir-7704, hsa-mir-6075, hsa-mir-1910, hsa-mir-548h-3, hsa-mir-6727, hsa-mir-29b-2, hsa-mir-7114, hsa-mir-6812, hsa-mir-889, hsa-mir-576, hsa-mir-3137, hsa-mir-3677,
hsa-mir-939, hsa-mir-3615, hsa-mir-4688, hsa-mir-1303, hsa-mir-6839, hsa-mir-3171, hsa-mir-5010, hsa-mir-30d, hsa-mir-6826, hsa-mir-377, hsa-mir-8064, hsa-mir-5706

Transcription factor: NELFE (negative elongation factor complex member E)
